Gene set: skin (part 1 of 2)
Species: Homo sapiens
Database: Harmonizome dataset HPA Tissue Gene Expression Profiles
Description: The integument of an animal (as a fur-bearing mammal or a bird) separated from the body usually with its hair or feathers. (BRENDA Tissue and Enzyme Source Ontology, BTO_0001253)
Set type: tissue
Association: gene-tissue associations by differential expression of gene across tissues
Measurement: gene expression by RNA-seq

High expression (1513):
ATP7A, DCT, ZNF273, ALS2CL, RPS6KB2, KCNK7, CCL27, KRT1, KRT10, POU3F1, PSORS1C2, FLG2, THEM5, UBR4, VPS36, NKPD1, ACAD9, CENPT, TBC1D3, GNRH1, PMEL, ASPRV1, HAUS7, PGAP2, DEGS1,
GAN, DNASE1L2, COL7A1, BLMH, FLG, TRIM66, EEF2K, CENPP, CDSN, CRIPAK, IDE, MLANA, WNT16, TREX2, TBC1D3B, TBC1D3C, TBC1D3F, TBC1D3H, UBN2, CCER2, FBXW7, CATSPER2, KLK14, CSNK2A2, IL37,
LORICRIN, D2HGDH, EXOC3, TCHP, WNT3, LGALSL, UCN2, PCGF3, NPIPB3, LAMTOR4, ALOXE3, HERC2, SH3GLB2, SPG7, JAG2, LTB4R, RIN1, ZSWIM8, ABHD12B, GSDMA, EFNA3, MOV10, GPC2, PPP1R13L, POU2F3,
LAMB4, SZT2, LYPD5, LY6G6C, KIFC2, TUFT1, DCST2, NOC2L, NPIPB11, KRT74, MAP3K6, TMEM45A, PLEKHG5, VPS13D, TLCD3A, AGAP9, JMJD7-PLA2G4B, TRPM1, SLC24A5, LONRF1, CUL9, ACVR2A, KRT73, TOP6BL, HUWE1,
LAMA5, IPPK, LRSAM1, EPHB6, DCST1, STRC, PLA2G4B, NPIPB5, PRICKLE3, NHLH2, PIGG, ETV3, ZNF284, KRT2, KCTD15, LIPM, ACAP3, DMKN, VANGL2, CST6, AWAT2, ATG2B, KRTDAP, DSC1, TAS2R5,
REPS1, KRT14, GEMIN4, SKIC3, LGALS7, PROX2, HRAS, BICD2, ARHGEF19, AGAP5, SCRIB, MINK1, AGAP10P, UBE4B, MEGF6, CDHR1, INKA1, CYB561D1, MYO18A, DDB2, CDRT4, IL20RB, AHNAK2, ULK3, ZNF652,
BCS1L, TNFRSF25, TANC1, MMS19, PLA2G4E, PNPLA1, AADACL2, DSG1, PIGL, FAT2, CTNNBIP1, OSBPL2, ACCSL, VPS52, FBXO27, RNH1, HS3ST6, NAB1, SAPCD1, CNOT12, AGO4, LYSMD4, LINC01590, ABCA5, ATP6AP1L,
RANGAP1, HLA-DQB2, LRP4, ALOX12B, GPC1, CPA4, NPIPB4, ANKRD35, HPS4, RXRA, MAPKBP1, CES4A, GTPBP3, USP40, ABCA12, PRSS53, ARFGAP2, CARD14, UGT3A2, REEP4, HR, WNT4, LTB4R2, SARS2, TFAP2E,
TRIM62, AGAP6, PLCH2, IFFO2, ANKK1, CENATAC, FBF1, FGF22, PARD6G, WDR59, PLEKHN1, CCDC15, KRT79, SMG1, LGALS7B, ACP7, C17orf100, ACER1, TAS2R20, ZBTB3, ELOVL4, CD207, TYSND1, NHLH1, CYP27C1,
RORA, DGCR8, SPSB3, SLC45A2, IGFL4, IGFL2, FRMD4A, LSS, MYO19, SS18L1, FHIP2B, SDR9C7, CEACAM19, LIPN, NHLRC1, KRT31, ADAM15, SOX15, KREMEN2, BNIPL, DYNC1H1, SH3BP5L, CCDC137, VPS26B, AGAP4,
KLK5, DSC3, C1QTNF9B, TAF6L, SACK1G, TP53AIP1, LRIT2, ZMYND19, RAB40C, TMEM237, TMEM134, SLC25A2, SLC61A1, ZNF133, STARD5, NPIPB9, CRYGS, GJB4, KMT2C, CDK3, CCDC120, CSAD, RTL10, FGFR3, ZC3H11A,
NVL, CPEB2, GATA3, SPDYE1, BTAF1, HRNR, PLEKHA1, RARG, MON2, PERP, PPT2-EGFL8, NPIPA2, PKP1, DSP, PHAF1, CEP72, KCNJ5-AS1, KRT9, GOLGA7B, ELOVL1, MCM3AP, SERPINB7, MTG2, PLXNB1, CYP4F22,
TMEM79, EFNA4, TMEM154, C1orf159, TMEM254, SMARCD2, NPIPA3, CROCC, CYP2R1, GOLGA6L9, GAL3ST4, DGCR2, MXRA5, ARHGEF37, DNMT3B, UNC45A, TBC1D9B, APLF, EXOC1, NBPF10, TGM5, NPFF, WASH4P, LFNG, TRAPPC12,
JUP, OTUB2, PPFIA3, KLF8, MYCBP2, RAPGEFL1, NPIPA8, HDAC5, TMPRSS13, KLHL17, OTX1, PGLYRP4, EIF2B4, ATP6V1C2, TBC1D32, C1orf35, BAP1, TRPV3, PKDREJ, XG, HGSNAT, FOXN1, ZBTB33, AJUBA, NOTCH1,
EXOSC7, ZNF385A, TP63, CARMIL3, CSNK2B, AHNAK, LTO1, DLK2, SLC6A9, PEX1, SPDYA, NPIPB6, GUCA1B, PRRX2, NECTIN1, PLD2, TNFRSF19, FBXO39, CALCOCO1, ALDH3A2, TELO2, OCA2, HSBP1L1, DLX3, MPIG6B,
FAM156A, NPIPA5, BGLAP, NBPF14, BRME1, KLC3, RDH12, PLP2, SDR42E1, PRPF39, VSIG8, NIPAL4, GTF3C1, CAPNS2, SEMA3F, ADGRF2P, MOSPD3, EXPH5, MBTD1, SBSN, NPIPA1, HORMAD1, RCE1, KRT5, COL17A1,
CERS3, SNX21, KCNJ14, TNFRSF18, SLC35F6, RETREG3, CYP26B1, ASAP3, CLEC12B, RDH13, NPIPB8, EVPL, RAB3D, UNC93A, CTSV, TFAP2A, OLFM2, GOLGA6L19, PHLDB3, TYRP1, EPPK1, EIF4G1, KRT15, FAM156B, POLR3E,
ANXA8, PAX3, GP6, NRBP2, TSNARE1, ASIP, EPHX3, GLTP, SPTBN2, ZNF335, XKRX, ARHGAP40, SRGAP2, NBPF20, EGFL8, SEC16A, NISCH, WDFY2, CDC42BPG, ZACN, CCNL2, SLC44A5, RP1L1, FBXO28, FAM110A,
JMJD7, FBXO42, SLC10A6, ZNF121, TBL3, DAAM1, GGCT, CCZ1B, HOPX, NIPAL2, NPIPA7, PLA2G4D, PDCD11, ZNG1F, TET3, PRR22, RNF39, THOC2, MATN4, CALML5, NOTCH3, HES5, LRIT3, KRT80, GOLGA6L10,
ARRDC4, RCCD1, HAL, APCDD1, GJB5, ZNF658, CD1A, IRX4, TECR, DUSP7, GTF2F2, NUTM1, PTGS1, GUF1, GJB3, GSDMC, APRG1, EFS, PTPN21, TMEM259, PIDD1, ANXA8L1, SLC39A2, OCLM, EML2,
IP6K2, VPS13A, RELCH, CELSR2, IL18, LY6D, ST6GALNAC2, ZNF341, COXFA4L2, IL11RA, TUBB3, MFN1, FBXO48, SLC1A6, SEMA4B, RALBP1, ZNF700, TRIM29, LRRC37A2, IL36R, HTT, DIP2A, CXCL14, ADGRF4, SFSWAP,
TAS2R4, TMEM250, PLA2G2F, SMG5, PTPN14, NPIPB7, TSPEAR, NOL6, ARF5, FRMPD1, AHRR, PLXNA3, EPG5, TFAP2C, ALDH3B2, GSTT2B, ELMOD1, TP73, SACK1H, MRGPRX2, ZNF839, ARHGEF4, LYPD3, KRT16, SYT8,
ATAD2B, CD44, ADM5, LDB1, KATNB1, BNC1, NEURL4, FAM193B, FBXW10B, PLA2G4F, MPZL3, CAMSAP3, FGFR2, SLC68A1, KCNV2, NPHP4, FAM180B, VPS16, ZNF707, TENT4A, ELOVL3, UBR5, CLTB, FCER1A, LINC01550,
C1orf21, USP5, PAK6, PTPN23, CTDSPL, RAD9A, TNPO2, DUOX1, PODNL1, CEP170B, GSTT2, IL20RA, HGS, BMAL1, FANCE, S1PR5, NOTCH2NLA, MAN1B1, FBXL19, ZNF706, STK11IP, KRT10-AS1, ANAPC2, CYB5R2, SREK1IP1,
C21orf91, EPHB3, DTX2, SCEL, DCANP1, ATG9B, VPS39, NUDT13, KLK8, NUP188, PKD1, PP13439, VN1R1, SULT2B1, FLYWCH1, ZBTB7B, SPATA31F1, IKBKB, ANO8, NBPF11, KREMEN1, SPMAP2, MPP4, KATNBL1, PARD3,
NOM1, NXPH4, PLA2G3, ALKBH2, LPIN3, SPPL3, CIZ1, MST1R, MFSD12, GPNMB, TMEM86A, SLC46A2, HARS1, FAAH2, CLCA2, KCTD1, PILRB, ITPRID2, MYBBP1A, WNT10A, FKBPL, RGS12, TRAPPC14, XPO5, NOL3,
FAM25C, HOXC11, NUTM2G, IRF6, NMU, POLR2A, B3GNT4, CACNB4, BTBD18, ZNF682, EVPLL, ATG16L2, C5orf46, TSLIG3C, CTAGE8, POLE, TSKS, POGZ, CCDC3, TPCN2, KLK7, DOP1A, KDM4E, RAB38, IGSF22,
CDH22, FKBP6, TUBA4A, MMP27, ZNF205, MICAL2, ZNF749, PPP6R2, PHRF1, ALOX12, PAQR6, RFESD, PTPRZ1, COL6A5, IL34, GABRE, PPM1J, DUS1L, DLX5, KIFC3, GSTA4, ORAI1, ERICH6B, NPAS1, TMEM91,
INO80B, PLEC, NPEPPS, PUSL1, C10orf55, ANKRD18B, GDPD2, TPRG1, IVL, PSG4, EMP2, KDM3A, HESX1, HECTD4, SUFU, EGFR, ZNF692, GAS2L1, ZCCHC8, S100A7, BTBD16, CENPB, MGME1, GPSM2, FRMD8,
DST, MYCL, MAB21L3, DAPL1, GRHL1, TTPAL, KMT2B, GLMN, FHIP1A, INO80D, E4F1, MPP7, KIAA1549L, IGSF8, STX4, MIPEP, BCAN, APPL2, HEATR5B, IL36G, SCAP, NRDC, PSORS1C1, KCTD11, TMTC3,
TRIM7, VPS51, RASGEF1B, MIER2, MRI1, BCL11B, ARSI, S100A16, C15orf62, QSER1, NKD2, PRKRIP1, PPL, CGB2, BAIAP2, CDRT15, NUTM2F, ITPRIPL2, ZW10, PLEKHG4, CYP2W1, MORC2, ARMC5, LINC01546, WHR1,
PLGLB1, SPRR2E, LCTL, CBR3, RALGDS, SMARCAD1, ANKRD36, WDR47, SGK3, STAT6, RAET1E, WDR83, ACSBG1, RHOV, ZNF786, SETD4, CPNE9, DUSP14, RNF222, NUP205, NSG1, PKP3, NUTM2D, MOB2, EIF3C,
KMT2D, GPR157, MNMIP1, CGB7, RBM5, DCAF4L1, CD109, CLEC2B, ANKRD18A, NCCRP1, USH1G, SSBP3-AS1, H2AB1, GSTM2, MEF2A, ZFYVE26, DLG5, ZNF750, LMO1, C3orf52, RFPL3S, LRRC45, TSC2, NBPF8, CDR1,
FBXO45, SPG11, DUSP22, CFAP410, DOCK6, GPLD1, SFN, DYNLL1, EGLN3, THOC6, FRG2C, PTPN13, PLXNA1, SYNE2, IGSF9, SP6, AACS, PUS7, DAGLB, TFAP2B, MMP28, GIGYF1, CYSRT1, A2ML1, GLI4,
FAM234B, PHYHIP, ORMDL1, SMARCA4, ZDHHC5, CRYBG3, EPHA4, SUN1, HSF4, RNF31, MDN1, ALG1L1P, SH3GL1, ZP3, WDR74, RNASE13, ATP13A5, CELSR1, KCNJ1, PCMTD2, MTHFSD, SERPINB5, C1ORF134, ELANE, DLX4,
TULP4, ESS2, ZCWPW1, ZNF662, MAP3K1, PRKDC, SERPINB8, ZNG1E, C16orf96, MAGEA8, GPR87, CASZ1, C11orf42, WNT7B, SLCO3A1, SPTBN5, ANGPTL5, DUOXA1, DNAH8, SLC6A11, GIT1, CTAGE9, CNTNAP3, TMEM40, ADAT2,
PRIMPOL, ZMIZ2, TBC1D17, KTN1, LRRC37B, PNPLA7, KCTD13, GET4, LYNX1, BLOC1S3, CLEC16A, PLAGL1, HECTD1, SPINK5, APRT, HOOK2, KRT23, KRT6B, GRHL3, DCAF4, ENSA, DDX51, GPR143, SPTSSB, NFAT5,
MACF1, SF3B3, MROH6, TUT7, CTAGE4, ATP1B3, BIRC6, GTF3C2, PRR12, OSBPL5, CORIN, PADI1, ESYT3, JAG1, BAG6, STX1B, LIMK2, YBX3, XYLT2, GTF3C5, PGAP1, BICDL1, TTC39C, CCND1, SRD5A1,
GJA1, DOCK1, NLRX1, ZNF324B, KRT72, ZNF185, RTN4RL1, UBTD1, METTL17, GARIN2, BCL2L10, CHRNA9, FAM182B, HIVEP3, DBX2, AP5Z1, SMIM29, XRCC3, POF1B, PRPF6, SLC35E4, CGB5, KRT6C, AGAP2-AS1, TAF7L,
GOLGA1, ENDOU, SLC6A17, ZNF732, TUBGCP6, TMEM168, KIAA0930, BCL11A, VPS45, TRIM35, FAM229A, INTS11, CYP4F12, TGFBI, EPS8L1, SOX21, SRSF5, ELMOD3, KRI1, RNASE7, ABHD17A, LY6G5B, AMIGO3, KCTD4, SLC22A15,
RABGGTA, MSH5-SAPCD1, GM2A, ZDHHC3, DDX11, UPF3A, CNFN, CEMP1, ZNF648, N4BP2L2, YJEFN3, DLL1, GJA9, KRT78, CDK11B, CYB5R1, SRRT, TTLL4, SAMD1, RC3H1, QPCT, ZNF219, FGF11, BIRC7, MAD1L1,
EPHA1, ARSF, WDR5, MAN2C1, GFUS, LYPD6B, TAS2R3, H6PD, P2RX7, ANKRD16, SNRNP35, SERPINB13, DCAF15, EN1, DND1, LGALS8, TENT5B, TIAM1, NECTIN4, CTAGE6, TNS4, CD1E, CCN6, MREG, IL17RE,
SLC4A5, TXLNA, TBC1D14, SPRR1B, RIC3, ROPN1B, BRD1, MAST1, LCAT, NUAK1, WNT2B, CLDN1, RHOT2, RHO, ZSCAN22, CNOT3, PERM1, UBQLNL, SLC6A2, PRODH, CLSTN1, FARP2, MIDEAS, RBM33, RSKR,
ZNF138, ANO9, S100A3, MIB2, SPMAP2L, PJVK, ZXDC, MUCL1, DENND2C, RHOD, SH3RF2, SERPINB10, DIPK1C, NOD2, EXOSC10, EFNA5, FBXL6, ZKSCAN1, RAB24, PRDM10, CLIP4, F2R, SPRR2D, RGPD5, TACC2,
SLC2A1, WDR90, RPUSD3, PPME1, DGAT2, DYNC1LI1, SLC16A14, UGT1A7, DSG3, CEP44, KAT2A, USP34, SDR16C5, RAET1L, ESPN, IGSF3, NARF, SBF1, HSPB1, NOC4L, AP1G2, B3GAT3, ARHGAP23, PPP1R14B, KRTAP5-9,
CCDC146, WNT9B, NBEAL2, TUT4, POLRMT, TMEM132B, POSTN, SLC27A3, PRRG4, CIC, TGM3, ARHGEF5, NIPAL1, PMS2, MDGA2, SUPT6H, SLC16A10, ANKRD13D, RHOT1, IMPA2, SMUG1, CAMTA2, C2orf66, MSANTD2, NDEL1,
LY6K, RUFY3, PIAS3, ARG1, WFDC5, C1QL4, TARBP1, SOX10, DDX41, ATP6V0A1, UPK1A, SGPL1, ITGA2, TGM1, SLC47A2, CAPN3, YOD1, CHRNA10, GOLGA8A, COL5A3, NIT2, CLK4, RCC2, ARHGEF12, OR4F21,
CXXC1, LINC01118, MKS1, AUTS2, SERPINB2, ANKHD1, CSTA, ADAM20, ATF6B, SLCO4A1, TMEM43, H2BC26, P2RY4, SERPINB3, AGAP3, RDH16, SETD6, PNLIPRP3, FAM53A, BBC3, PUF60, FBXL8, ZMYM2, ARHGEF10L, GUK1,
EFCAB5, PTPRF, JOSD2, GRHL2, SRRM2, SMPD2, SACK1C, DEGS2, EPN2, ABTB3, QTRT1, SREK1, CGB1, EP400, FAM153B, GOLGA6B, CDK10, SACK1F, KRT6A, PPP2R2C, PNPLA3, ZNF512B, ATG14, PRB3, PSAPL1,
NBAS, CC2D1A, CHTF18, FZD10, TCFL5, ZNF653, PURB, CSTPP1, HEPHL1, FANCM, PAXX, RNF141, CLASRP, ZNF440, PRRC2B, MFAP3L, TNNT2, PCNT, CAPN1, LARGE2, ZNF443, MDGA1, MAB21L4, MAP6D1, MC1R,
MEIOC, CACNB1, ULK1, KMT5C, ZNF547, GTF2IRD1, KDM5B, FNDC10, SH3BP2, CSNK1E, PIH1D1, DDX31, SRCIN1, DIP2B, KLK10, CALML3, COL16A1, RPP21, GLB1L3, PROM2, INTS1, CDH3, CRYBG2, TNNI2, PTK6,
OBP2A, C6orf15, HSPBAP1, ANAPC5, PLCD1, CCSAP, ANAPC7, NACA, SMO, KLK13, RUFY1, MYL5, TSEN54, RYR1, ZNF584, NELFA, FGFBP1, EN2, TNK2, NLRP1, MSS51, GSTA3, PYCARD, ESRP2, POU3F3,
SFT2D2, STX16, ALDH3A1, IRX5, GNB2, STX17, RUNDC3A, PPP2R3B, CRABP1, HEATR4, DLG2, MDM4, TEN1, SLTM, IL22RA1, CDK13, FBXW4, MMP17, VSIG10L, CRNN, ARL6IP6, NAA80, KY, FGD6, LAD1,
ZNF517, RRM1, OBP2B, WBP2NL, ZNF574, TTLL3, SMPD4, HSD17B13, LGI3, ANKLE2, SPRR2G, ITPR3, ALX1, TCHH, WFDC12, MASP2, PLGLB2, ZNF703, CNTROB, PRSS27, RHBDF1, C2CD4D, POLG, PCDHGA11, OOEP,
RASA4, FLAD1, USF3, CCZ1, MAP4K5, SERPINB4, NMRK1, SDC1, COL27A1, TMEM63B, MAF, ATL2, SH3PXD2A, TAS1R1, CALN1, RHBG, SPTAN1, NUP214, THOC1, OSBPL6, SRP68, METTL25B, UBAC1, TRIM65, CRHR1,
ZNF395, UBAP1L, MFSD2A, LYPD2, ADCK5, ZNF770, SFTPD, MICALL1, FJX1, LIN7B, ELOVL7, SACK1B, ADAD2, CBARP, ADCK2, MXD3, RGS14, TDRD12, MORC4, CRABP2, PRR14, ALG6, POLR1C, CALML6, DGKA,
OXLD1, EXOSC5, PCYT1A, CHP2, MSH5, MED24, PRMT7, DHX38, SLC38A2, ZFC3H1, ZNF711, PPOX, SLITRK2, SLC52A1, MOSPD2, LRRC56, CDCA4, ARL4A, GIPC1, KCNS1, TMEM175, METRNL, TNK1, ZNF439, EXOC6B,
ANXA2, ITGB4, RFX7, MCUR1, DIPK2A, AMY2B, ERBB2, GRAMD1C, CDK5RAP1, ZNF431, ZNF862, ERMARD, SYCE2, SRSF11, ZNF577, IRX3, FKSG49, CD164L2, PA2G4, DPH7, ALG14, PIK3CB, CAD, IL17RC, PAGE2B,
ASTL, UVSSA, LYST, RPL26, ACP3, RPS24, RPTN, GTF3C4, CCDC77, CA6, CRAMP1, ARR3, DPH1, TMEM184A, OR2A7, CYP39A1, GNAI1, ARHGEF10, NR2C2AP, TBC1D10B, ALPK1, WIPI2, TSPO, LINC02909, RALGAPA1,
SPRR2A, DKK2, AZU1, ZIC4, PIEZO1, FOXK1, IGHMBP2, DHRS1, PM20D1, DOK4, RTEL1-TNFRSF6B, TBC1D10A, TUBB4B, SLC28A3, FAM167A, CXADR, ANKHD1-EIF4EBP3, MYOF, LY6G6D, RPS19, PIP5KL1, PLEKHH3, HOXA1, UNK, MIR646HG,
GGA1, DSTYK, HES2, MTA2, ZMYM1, AQP3, MIA, AHSA2P, QTGAL, GRM2, DNAJB2, MAPK15, RMND5B

Low expression (1611):
HSPE1-MOB4, SIGLEC7, CASP9, ZDHHC2, TVP23C-CDRT4, IVD, CMTM2, HBG2, H2BC15, PGPEP1, VPREB3, MESP1, CXCL2, TGM2, ZDHHC4, FTH1, PRDX3, ITIH3, WDR49, PAIP1, SIX4, CMPK2, DNAJB9, BFAR, FMC1,
NKX3-1, LUC7L2, KCNA5, DDO, FXN, FUNDC2, HSPA8, MRPL33, ODC1, PARD6A, ABHD14A-ACY1, PCK1, ENPP4, TMED5, ST3GAL1, NEK10, TCEAL5, SMAD7, SAMD11, GNE, CTSL, HIPK2, TMEM70, AKAP7, TREM1
